Relations of Homo sapiens OXA1L in MSigDB transcription factor motif sets, through Pathway Commons

OXA1L has its expression controlled by ESRRA; NR1H4; STAT5A.